oncogene-induced cell senescence (GO:0090402)
Mus musculus, miEAA, GO Annotations indirect mature

microRNAs (15):
- mmu-let-7a-5p
- mmu-miR-10b-5p
- mmu-miR-124-3p
- mmu-miR-126a-3p
- mmu-miR-126a-5p
- mmu-miR-155-5p
- mmu-miR-196a-5p
- mmu-miR-24-3p
- mmu-miR-291a-3p
- mmu-miR-291b-3p
- mmu-miR-294-3p
- mmu-miR-295-3p
- mmu-miR-302d-3p
- mmu-miR-33-5p
- mmu-miR-615-5p
